Organism: Danio rerio
Source: Gene Ontology annotations
Aspect: biological process
Evidence codes: IMP mutant phenotype

Genes annotated directly (1):
- alcama (activated leukocyte cell adhesion molecule a): involved in, IMP PMID:21073867

Further genes annotated to more specific terms (2):
- caprin2 (caprin family member 2)
- obsl1b (obscurin like cytoskeletal adaptor 1b)

GO term: positive regulation of cell morphogenesis
Any process that increases the frequency, rate or extent of cell morphogenesis contributing to cell differentiation. Cell morphogenesis involved in differentiation is the change in form (cell shape and size) that occurs when relatively unspecialized cells acquire specialized structural and/or functional features that characterize the cells, tissues, or organs of the mature organism or some other relatively stable phase of the organism's life history.
Identifier: GO:0010770
Parent terms: is a positive regulation of cell development; is a regulation of cell morphogenesis
Regulates: positively regulates cell morphogenesis
Child terms with annotated genes: positive regulation of dendrite morphogenesis (2)
